Organism: Mus musculus
Source: miEAA, miRTarBase mature

microRNAs (7):
- mmu-let-7b-5p
- mmu-miR-136-5p
- mmu-miR-15a-5p
- mmu-miR-223-3p
- mmu-miR-301b-3p
- mmu-miR-324-3p
- mmu-miR-9-5p

microRNA set: Mtmr4
